GO term: iron ion binding
Species: Macaca mulatta
Database: Gene Ontology annotations
Description: Binding to an iron (Fe) ion.
Identifier: GO:0005506
Synonyms: iron binding
Parent terms: is a transition metal ion binding
Child terms with annotated genes: ferrous iron binding (24); ferric iron binding (10)
Aspect: molecular function
Evidence codes: IBA biological aspect of ancestor; IEA electronic annotation

Genes annotated directly (1):
- SCD (stearoyl-CoA desaturase): enables, IEA; IBA

Genes annotated directly: enables, IEA (147):
- A0A5F7ZH34
- A0A5F7ZNA4
- ACO2 (aconitase 2)
- ADI1 (acireductone dioxygenase 1)
- ADO (2-aminoethanethiol dioxygenase)
- AGMO (alkylglycerol monooxygenase)
- ALKBH1 (alkB homolog 1, histone H2A dioxygenase)
- ALKBH2 (alkB homolog 2, alpha-ketoglutarate dependent dioxygenase)
- ALKBH3 (alkB homolog 3, alpha-ketoglutarate dependent dioxygenase)
- ALKBH6 (alkB homolog 6)
- ALKBH8 (alkB homolog 8, tRNA methyltransferase)
- ALOX12 (arachidonate 12-lipoxygenase, 12S type)
- ALOX12B (arachidonate 12-lipoxygenase, 12R type)
- ALOX15 (arachidonate 15-lipoxygenase)
- ALOX5 (arachidonate 5-lipoxygenase)
- ALOXE3 (arachidonate lipoxygenase 3)
- AOX1 (aldehyde oxidase 1)
- AOX2 (aldehyde oxidase 2)
- AOX4 (aldehyde oxidase 4)
- BBOX1 (gamma-butyrobetaine hydroxylase 1)
- CDK5RAP1 (CDK5 regulatory subunit associated protein 1)
- CDKAL1 (CDK5 regulatory subunit associated protein 1 like 1)
- CDO1 (cysteine dioxygenase type 1)
- CH25H (cholesterol 25-hydroxylase)
- CYB561 (cytochrome b561)
- CYB561A3 (cytochrome b561 family member A3)
- CYBRD1 (cytochrome b reductase 1)
- CYGB (cytoglobin)
- CYP11A1 (cytochrome P450 family 11 subfamily A member 1)
- CYP11B1 (cytochrome P450 family 11 subfamily B member 1)
- CYP11B2 (cytochrome P450 family 11 subfamily B member 2)
- CYP17A1 (cytochrome P450 family 17 subfamily A member 1)
- CYP19A1 (cytochrome P450 family 19 subfamily A member 1)
- CYP1A1 (cytochrome P450 family 1 subfamily A member 1)
- CYP1A2 (cytochrome P450 family 1 subfamily A member 2)
- CYP1B1 (cytochrome P450 family 1 subfamily B member 1)
- CYP1D1 (cytochrome P450 family 1 subfamily D member 1)
- CYP20A1 (cytochrome P450 family 20 subfamily A member 1)
- CYP21A2 (cytochrome P450 family 21 subfamily A member 2)
- CYP24A1 (cytochrome P450 family 24 subfamily A member 1)
- CYP26A1 (cytochrome P450 family 26 subfamily A member 1)
- CYP26B1 (cytochrome P450 family 26 subfamily B member 1)
- CYP26C1 (cytochrome P450 family 26 subfamily C member 1)
- CYP27A1 (cytochrome P450 family 27 subfamily A member 1)
- CYP27B1 (cytochrome P450 family 27 subfamily B member 1)
- CYP27C1 (cytochrome P450 family 27 subfamily C member 1)
- CYP2A23 (cytochrome P450, family 2, subfamily A, polypeptide 23)
- CYP2A24 (cytochrome P450, family 2, subfamily A, polypeptide 24)
- CYP2A26 (cytochrome P450 family 2 subfamily A member 26)
- CYP2A29 (cytochrome P450 family 2 subfamily A member 29)
- CYP2B6 (cytochrome P450 family 2 subfamily B member 6)
- CYP2C18 (cytochrome P450 family 2 subfamily C member 18)
- CYP2C19 (cytochrome P450 family 2 subfamily C member 19)
- CYP2C76 (cytochrome P450 family 2 subfamily C member 76)
- CYP2C8 (cytochrome P450 family 2 subfamily C member 8)
- CYP2C9 (cytochrome P450, family 2, subfamily C, polypeptide 43)
- CYP2C93 (cytochrome P450 family 2 subfamily C member 93)
- CYP2D6 (cytochrome P450 family 2 subfamily D member 6)
- CYP2E1 (cytochrome P450 family 2 subfamily E member 1)
- CYP2F1 (cytochrome P450 family 2 subfamily F member 1)
- CYP2G2 (cytochrome P450 family 2 subfamily G member 2)
- CYP2J2 (cytochrome P450 family 2 subfamily J member 2)
- CYP2R1 (cytochrome P450 family 2 subfamily R member 1)
- CYP2S1 (cytochrome P450 family 2 subfamily S member 1)
- CYP2U1 (cytochrome P450 family 2 subfamily U member 1)
- CYP2W1 (cytochrome P450 family 2 subfamily W member 1)
- CYP39A1 (cytochrome P450 family 39 subfamily A member 1)
- CYP3A4 (cytochrome P450 3A64)
- CYP3A43 (cytochrome P450 family 3 subfamily A member 43)
- CYP3A5 (cytochrome P450, family 3, subfamily A, polypeptide 5)
- CYP3A7 (cytochrome P450 family 3 subfamily A member 7)
- CYP46A1 (cytochrome P450 family 46 subfamily A member 1)
- CYP4A11 (cytochrome P450 family 4 subfamily A member 11)
- CYP4A45 (cytochrome P450 family 4 subfamily A member 45)
- CYP4B1 (cytochrome P450 family 4 subfamily B member 1)
- CYP4F11 (cytochrome P450 family 4 subfamily F member 11)
- CYP4F12 (cytochrome P450, family 4, subfamily F, polypeptide 12)
- CYP4F22 (cytochrome P450 family 4 subfamily F member 22)
- CYP4F8 (cytochrome P450 family 4 subfamily F member 8)
- CYP4V2 (cytochrome P450 family 4 subfamily V member 2)
- CYP4X1 (cytochrome P450 family 4 subfamily X member 1)
- CYP51A1 (cytochrome P450 family 51 subfamily A member 1)
- CYP7A1 (cytochrome P450 family 7 subfamily A member 1)
- CYP7B1 (cytochrome P450 family 7 subfamily B member 1)
- CYP8B1 (cytochrome P450 family 8 subfamily B member 1)
- DOHH (deoxyhypusine hydroxylase)
- EGLN1 (egl-9 family hypoxia inducible factor 1)
- EGLN2 (egl-9 family hypoxia inducible factor 2)
- EGLN3 (egl-9 family hypoxia inducible factor 3)
- ETHE1 (ETHE1 persulfide dioxygenase)
- F6Z1B3
- FAXDC2 (fatty acid hydroxylase domain containing 2)
- FBXL5 (F-box and leucine rich repeat protein 5)
- FECH (ferrochelatase)
- FTMT (ferritin mitochondrial)
- HAAO (3-hydroxyanthranilate 3,4-dioxygenase)
- HBA (hemoglobin, alpha 2)
- HBA1 (hemoglobin subunit alpha 1)
- HBQ1 (hemoglobin subunit theta 1)
- ISCU (iron-sulfur cluster assembly enzyme)
- JMJD6 (jumonji domain containing 6, arginine demethylase and lysine hydroxylase)
- KDM3A (lysine demethylase 3A)
- KDM7A (lysine demethylase 7A)
- KRIT1 (KRIT1 ankyrin repeat containing)
- LCN2 (lipocalin 2)
- LOC114675607
- LOC678688 (cytochrome P450 family 2 subfamily E member 1)
- LOC678691 (cytochrome P450 family 2 subfamily D member 6)
- LOC713683 (polyunsaturated fatty acid (12S)/(13S)-lipoxygenase, epidermal-type-like)
- LOC719317 (cytochrome P450 4F2)
- LTF (lactotransferrin)
- MELTF (melanotransferrin)
- MIOX (myo-inositol oxygenase)
- MSMO1 (methylsterol monooxygenase 1)
- NFU1 (NFU1 iron-sulfur cluster scaffold)
- OGFOD1 (2-oxoglutarate and iron dependent oxygenase domain containing 1)
- OGFOD2 (2-oxoglutarate and iron dependent oxygenase domain containing 2)
- OGFOD3 (2-oxoglutarate and iron dependent oxygenase domain containing 3)
- P3H1 (prolyl 3-hydroxylase 1)
- P3H2 (prolyl 3-hydroxylase 2)
- P3H3 (prolyl 3-hydroxylase 3)
- P4HA1 (prolyl 4-hydroxylase subunit alpha 1)
- P4HA2 (prolyl 4-hydroxylase subunit alpha 2)
- P4HA3 (prolyl 4-hydroxylase subunit alpha 3)
- P4HTM (prolyl 4-hydroxylase, transmembrane)
- PAH (phenylalanine hydroxylase)
- PHF2 (PHD finger protein 2)
- PHF8 (PHD finger protein 8)
- PLOD1 (procollagen-lysine,2-oxoglutarate 5-dioxygenase 1)
- PLOD2 (procollagen-lysine,2-oxoglutarate 5-dioxygenase 2)
- PLOD3 (procollagen-lysine,2-oxoglutarate 5-dioxygenase 3)
- PPEF1 (protein phosphatase with EF-hand domain 1)
- PPEF2 (protein phosphatase with EF-hand domain 2)
- PPP1CA (protein phosphatase 1 catalytic subunit alpha)
- PTGIS (prostaglandin I2 synthase)
- RIOX1 (ribosomal oxygenase 1)
- RIOX2 (ribosomal oxygenase 2)
- SC5D (sterol-C5-desaturase)
- TBXAS1 (thromboxane A synthase 1)
- TET1 (tet methylcytosine dioxygenase 1)
- TF (transferrin)
- TH (tyrosine hydroxylase)
- TMLHE (trimethyllysine hydroxylase, epsilon)
- TPH1 (tryptophan hydroxylase 1)
- TPH2 (tryptophan hydroxylase 2)
- TYW5 (tRNA-yW synthesizing protein 5)
- XDH (xanthine dehydrogenase)

Genes annotated directly: enables, IBA (4):
- DPH3 (diphthamide biosynthesis 3)
- ISCA2 (iron-sulfur cluster assembly 2)
- SCD5 (stearoyl-CoA desaturase 5)
- ABCE1 (ATP binding cassette subfamily E member 1)

Further genes annotated to more specific terms (13):
- FTHL17 (ferritin heavy chain like 17)
- FTL (ferritin light chain)
- A0A5F8AH36
- HIF1AN (hypoxia inducible factor 1 subunit alpha inhibitor)
- ACP5 (acid phosphatase 5, tartrate resistant)
- PHYH (phytanoyl-CoA 2-hydroxylase)
- USP30 (ubiquitin specific peptidase 30)
- LOC707011
- TET2 (tet methylcytosine dioxygenase 2)
- FTH1 (ferritin heavy chain 1)
- SNCA (synuclein alpha)
- FXN (frataxin)
- FTO (FTO alpha-ketoglutarate dependent dioxygenase)
